Organism: Aspergillus nidulans FGSC A4
Source: Gene Ontology annotations
Aspect: biological process
Evidence codes: IBA biological aspect of ancestor; IEA electronic annotation

Genes annotated directly (2):
- ANIA_03187 (Mis12-Mtw1 family protein): involved in, IEA
- ANIA_05676 (AAA family ATPase CDC6): involved in, IEA

Genes annotated directly: involved in, IBA (7):
AN10433 ANIA_00823 ANIA_01370 ANIA_06288 ANIA_08002 ANIA_08013 bimA

Further genes annotated to more specific terms (44):
kin1 ANIA_10635 hymA ANIA_11104 sepA ANIA_00715 ANIA_08751 aspA ANIA_07707 ANIA_08244 sepH aspD sun1 ANIA_08270 rhoC ANIA_04963 ANIA_00267 ANIA_06732 ANIA_08831 ANIA_00472 nap1 ANIA_05686 aspB chsC pfy1
ANIA_02447 aspC ANIA_07562 ANIA_05529 ANIA_00113 ANIA_05403 ANIA_04369 ANIA_04706 myoA ANIA_04685 ANIA_08183 ANIA_03445 chsA ste20 ANIA_09463 aspE bimG acnA ANIA_10442

GO term: cell division
The process resulting in division and partitioning of components of a cell to form more cells; may or may not be accompanied by the physical separation of a cell into distinct, individually membrane-bounded daughter cells.
Identifier: GO:0051301
Parent terms: is a cellular process
Child terms with annotated genes: cytokinesis (39); septum digestion after cytokinesis (5); cell budding (7)
